Phenotype: abnormal hair follicle orientation
Species: Mus musculus
Database: Mouse Genome Informatics, Mammalian Phenotype annotations of single-gene genotypes
Description: misaligned hair follicles; hair follicles that do not orient in a typical pattern
Identifier: MP:0000383
Parent terms: is a abnormal hair follicle morphology

Genes whose perturbation gives this phenotype (17):
- Adam17 (a disintegrin and metallopeptidase domain 17): Adam17<tm1Imx>/Adam17<tm1Imx> PMID:9812885
- Celsr1 (cadherin, EGF LAG seven-pass G-type receptor 1): Celsr1<tm1.1Fati>/Celsr1<tm1.1Fati> PMID:19357712
- Ctsl (cathepsin L): Ctsl<tm1Alpk>/Ctsl<tm1Alpk> PMID:15154914
- Cux1 (cut-like homeobox 1): Cux1<tm1Mbu>/Cux1<tm1Mbu> PMID:11544187; Cux1<tm1Ejn>/Cux1<tm1Ejn> PMID:9698457
- Egfr (epidermal growth factor receptor): Egfr<tm1Mag>/Egfr<tm1Mag> PMID:7618084; Egfr<tm2(EGFR)Wag>/Egfr<tm2(EGFR)Wag> PMID:12925580; Egfr<Vel>/Egfr<+> PMID:15020428
- Ets2 (Ets proto-oncogene 2, transcription factor): Ets2<tm1Rgo>/Ets2<tm1Rgo> PMID:9573048
- Foxe1 (forkhead box E1): Foxe1<tm1Rdl>/Foxe1<tm1Rdl> PMID:15367491
- Fzd6 (frizzled class receptor 6): Fzd6<tm1Nat>/Fzd6<tm1Nat> PMID:15169958; Fzd6<rst>/Fzd6<rst> PMID:37622728
- Gk5 (glycerol kinase 5): Gk5<m1Btlr>/Gk5<m1Btlr> PMID:28607088
- Ksr1 (kinase suppressor of ras 1): Ksr1<tm1Kole>/Ksr1<tm1Kole> PMID:12874031
- Pkp3 (plakophilin 3): Pkp3<tm1.1Fvr>/Pkp3<tm1.1Fvr> PMID:18079750
- Prickle1 (prickle planar cell polarity protein 1): Prickle1<tm1.2Asw>/Prickle1<tm1.2Asw> PMID:25190059
- Sgk3 (serum/glucocorticoid regulated kinase 3): Sgk3<tm1Dpea>/Sgk3<tm1Dpea> PMID:15240817; Sgk3<ypc>/Sgk3<ypc> PMID:15871460
- Shh (sonic hedgehog signaling molecule): Shh<tm1Amc>/Shh<tm1Amc> PMID:9768360
- Tgfa (transforming growth factor alpha): Tgfa<tm1Ard>/Tgfa<tm1Ard> PMID:8477444; Tgfa<tm1Unc>/Tgfa<tm1Unc> PMID:8477445
- Trpv3 (transient receptor potential cation channel, subfamily V, member 3): Trpv3<tm1.2Clph>/Trpv3<tm1.2Clph> PMID:20403327
- Zdhhc21 (zinc finger, DHHC domain containing 21): Zdhhc21<dep>/Zdhhc21<dep> PMID:791749
